Phenotype: Cerebral atrophy (part 2 of 2)
Species: Homo sapiens
Database: Human Phenotype Ontology gene annotations
Description: Atrophy (wasting, decrease in size of cells or tissue) affecting the cerebrum.
Identifier: HP:0002059
Synonyms: Degeneration of cerebrum
Parent terms: is a Atrophy/Degeneration affecting the cerebrum
Child terms with annotated genes: Cerebral cortical atrophy (350); Diffuse cerebral atrophy (59); Frontotemporal cerebral atrophy (17); Generalized cerebral atrophy/hypoplasia (15)

Genes with this phenotype in their diseases, continued:
- NADK2: progressive encephalopathy with leukodystrophy due to DECR deficiency (OMIM:616034, 1/1)
- NAGA (alpha-N-acetylgalactosaminidase): alpha-N-acetylgalactosaminidase deficiency type 2 (OMIM:609242)
- NALCN: congenital contractures of the limbs and face, hypotonia, and developmental delay (OMIM:616266, 2/10)
- NANS: spondyloepimetaphyseal dysplasia, Genevieve type (OMIM:610442, 4/6)
- NAXD: NAD(P)HX dehydratase deficiency (ORPHA:555402, frequent); NAD(P)HX dehydratase deficiency (OMIM:618321, 2/6)
- NDUFA2: mitochondrial complex I deficiency, nuclear type 13 (OMIM:618235, 1/1)
- NDUFA8 (NADH:ubiquinone oxidoreductase subunit A8): mitochondrial complex I deficiency, nuclear type 37 (OMIM:619272, 1/1)
- NDUFA9: mitochondrial complex I deficiency, nuclear type 26 (OMIM:618247, 1/1)
- NDUFB8: mitochondrial complex I deficiency, nuclear type 32 (OMIM:618252, 1/2)
- NECAP1: Non-specific early-onset epileptic encephalopathy (ORPHA:442835, occasional)
- NEUROD2: developmental and epileptic encephalopathy, 72 (OMIM:618374, 2/2)
- NFIX: Marshall-Smith syndrome (OMIM:602535, 2/10); 19p13.3 microduplication syndrome (ORPHA:447980, occasional)
- NGLY1: Alacrimia-choreoathetosis-liver dysfunction syndrome (ORPHA:404454, very frequent)
- NKX6-2: NKX6-2-related autosomal recessive hypomyelinating leukodystrophy (ORPHA:527497, occasional)
- NMNAT1: spondyloepiphyseal dysplasia, sensorineural hearing loss, impaired intellectual development, and leber congenital amaurosis (OMIM:619260, 1/3)
- NODAL: heterotaxy, visceral, 5, autosomal (OMIM:270100, 1/14)
- NOTCH3: autosomal recessive cerebral arteriopathy with subcortical infarcts and leukoencephalopathy 1 (OMIM:621295, 1/1)
- NRROS (negative regulator of reactive oxygen species): seizures, early-onset, with neurodegeneration and brain calcifications (OMIM:618875)
- NSD1: Sotos syndrome (ORPHA:821, occasional)
- NT5C2: hereditary spastic paraplegia 45 (OMIM:613162, 1/2)
- NTRK2: Non-specific early-onset epileptic encephalopathy (ORPHA:442835, occasional)
- NUP214: encephalopathy, acute, infection-induced, susceptibility to, 9 (OMIM:618426)
- NUS1: Non-specific early-onset epileptic encephalopathy (ORPHA:442835, occasional)
- NUTM2B-AS1: Oculopharyngeal Myopathy with Leukoencephalopathy 1 (OMIM:618637)
- OFD1: orofaciodigital syndrome I (OMIM:311200, 1/7)
- OPLAH: 5-oxoprolinase deficiency (ORPHA:33572, occasional)
- OSGEP: Galloway-Mowat syndrome 3 (OMIM:617729, 1/2)
- OSTM1: autosomal recessive osteopetrosis 5 (OMIM:259720, 3/4)
- PACS2: Non-specific early-onset epileptic encephalopathy (ORPHA:442835, occasional)
- PARS2: Non-specific early-onset epileptic encephalopathy (ORPHA:442835, occasional)
- PCCA: propionic acidemia (OMIM:606054)
- PCCB: propionic acidemia (OMIM:606054)
- PCK1: phosphoenolpyruvate carboxykinase deficiency, cytosolic (OMIM:261680)
- PCLO: pontocerebellar hypoplasia type 3 (OMIM:608027, 1/1)
- PCYT2: spastic paraplegia 82, autosomal recessive (OMIM:618770, 4/4)
- PDHA1: pyruvate dehydrogenase E1-alpha deficiency (OMIM:312170); Pyruvate dehydrogenase E1-alpha deficiency (ORPHA:79243, frequent)
- PDHX (pyruvate dehydrogenase complex component X): Pyruvate dehydrogenase E3-binding protein deficiency (ORPHA:255182, very rare)
- PEX19: peroxisome biogenesis disorder 12A (Zellweger) (OMIM:614886, 1/1)
- PGAP1: intellectual disability, autosomal recessive 42 (OMIM:615802, 1/1)
- PIGA: NEURODEVELOPMENTAL DISORDER WITH EPILEPSY AND HEMOCHROMATOSIS (OMIM:301072, 3/6); multiple congenital anomalies-hypotonia-seizures syndrome 2 (OMIM:300868, 2/2); Epilepsy of infancy with migrating focal seizures (ORPHA:293181, frequent)
- PIGG: intellectual disability, autosomal recessive 53 (OMIM:616917, 2/5)
- PIGL: CHIME syndrome (OMIM:280000, 5/7)
- PIGN: multiple congenital anomalies-hypotonia-seizures syndrome 1 (OMIM:614080)
- PIGS: glycosylphosphatidylinositol biosynthesis defect 18 (OMIM:618143, 6/6)
- PIGT: multiple congenital anomalies-hypotonia-seizures syndrome 3 (OMIM:615398, 2/4)
- PIGU (phosphatidylinositol glycan anchor biosynthesis class U): glycosylphosphatidylinositol biosynthesis defect 21 (OMIM:618590, 1/5)
- PITRM1: spinocerebellar ataxia, autosomal recessive 30 (OMIM:619405, 2/6)
- PLA2G6 (phospholipase A2 group VI): neurodegeneration with brain iron accumulation 2B (OMIM:610217); neurodegeneration with brain iron accumulation 2A (OMIM:256600, 1/1)
- PLCB1: Epilepsy of infancy with migrating focal seizures (ORPHA:293181, frequent)
- PLK4: microcephaly and chorioretinopathy 2 (OMIM:616171)
- POGZ: intellectual disability-microcephaly-strabismus-behavioral abnormalities syndrome (OMIM:616364, 10/17)
- POLA1: X-linked intellectual disability, van Esch type (OMIM:301030, 1/9)
- POLG: Autosomal recessive progressive external ophthalmoplegia (ORPHA:254886, occasional); mitochondrial DNA depletion syndrome 4a (OMIM:203700, 3/3)
- POLR1A: leukodystrophy, hypomyelinating, 27 (OMIM:620675, 3/3)
- PPP2R2B: Spinocerebellar ataxia type 12 (ORPHA:98762, frequent)
- PPP3CA: Non-specific early-onset epileptic encephalopathy (ORPHA:442835, occasional); developmental and epileptic encephalopathy 91 (OMIM:617711)
- PPT1: neuronal ceroid lipofuscinosis 1 (OMIM:256730)
- PQBP1: Renpenning syndrome (OMIM:309500)
- PRKN: autosomal recessive juvenile Parkinson disease 2 (OMIM:600116, 1/10)
- PRUNE1: PRUNE1-related neurological syndrome (ORPHA:544469, frequent)
- PSPH: PSPH deficiency (OMIM:614023, 1/1)
- PTCD3: combined oxidative phosphorylation deficiency 51 (OMIM:619057, 1/1)
- PUF60: 8q24.3 microdeletion syndrome (OMIM:615583)
- PUM1: neurodevelopmental disorder with motor abnormalities, seizures, and facial dysmorphism (OMIM:620719, 1/2)
- PUS3 (pseudouridine synthase 3): severe growth deficiency-strabismus-extensive dermal melanocytosis-intellectual disability syndrome (OMIM:617051, 1/3)
- PYCR2 (pyrroline-5-carboxylate reductase 2): leukodystrophy, hypomyelinating, 10 (OMIM:616420)
- QARS1: diffuse cerebral and cerebellar atrophy - intractable seizures - progressive microcephaly syndrome (OMIM:615760)
- RAB23: RAB23-related Carpenter syndrome (OMIM:201000)
- RAB3GAP1: Warburg micro syndrome 1 (OMIM:600118)
- RALGAPA1: neurodevelopmental disorder with hypotonia, neonatal respiratory insufficiency, and thermodysregulation (OMIM:618797, 1/4)
- RARS1: leukodystrophy, hypomyelinating, 9 (OMIM:616140, 2/4)
- RARS2: pontocerebellar hypoplasia type 6 (OMIM:611523)
- RBL2: Brunet-Wagner neurodevelopmental syndrome (OMIM:619690, 1/2)
- RBSN: congenital myelofibrosis with anemia, neutropenia, developmental delay, and ocular abnormalities (OMIM:620939, 1/2)
- RCC1: infection-induced acute-onset axonal neuropathy (OMIM:621333, 7/12)
- REPS1: neurodegeneration with brain iron accumulation 7 (OMIM:617916, 1/2)
- RFC4: Morimoto-Ryu-Malicdan neuromuscular syndrome (OMIM:621010, 2/9)
- RFT1: RFT1-CDG (ORPHA:244310, occasional); RFT1-congenital disorder of glycosylation (OMIM:612015, 1/3)
- RNASEH2A (ribonuclease H2 subunit A): Aicardi-Goutieres syndrome 4 (OMIM:610333)
- RNASEH2B: Aicardi-Goutieres syndrome 2 (OMIM:610181)
- RNF216: cerebellar ataxia-hypogonadism syndrome (OMIM:212840, 5/10)
- RNU2-2 (RNA, U2 small nuclear 2): developmental and epileptic encephalopathy 119 (OMIM:621304, 1/9)
- RNU4-2: neurodevelopmental disorder with hypotonia, brain anomalies, distinctive facies, and absent language (OMIM:620851, 1/1)
- RNU7-1 (RNA, U7 small nuclear 1): Aicardi-Goutieres syndrome 9 (OMIM:619487, 3/16)
- ROGDI: amelocerebrohypohidrotic syndrome (OMIM:226750)
- RRM1: Autosomal recessive progressive external ophthalmoplegia (ORPHA:254886, occasional)
- RTTN: Microcephalic cortical malformations-short stature due to RTTN deficiency (ORPHA:468631, occasional)
- SCN1A: Non-specific early-onset epileptic encephalopathy (ORPHA:442835, occasional); Epilepsy of infancy with migrating focal seizures (ORPHA:293181, frequent); developmental and epileptic encephalopathy, 6A (OMIM:607208)
- SCN2A (sodium voltage-gated channel alpha subunit 2): Epilepsy of infancy with migrating focal seizures (ORPHA:293181, frequent)
- SCN3A: Non-specific early-onset epileptic encephalopathy (ORPHA:442835, occasional)
- SCN8A (sodium voltage-gated channel alpha subunit 8): Non-specific early-onset epileptic encephalopathy (ORPHA:442835, occasional); developmental and epileptic encephalopathy, 13 (OMIM:614558, 4/8)
- SCO2: cardioencephalomyopathy, fatal infantile, due to cytochrome c oxidase deficiency 1 (OMIM:604377, 1/3)
- SEPSECS: pontocerebellar hypoplasia type 2D (OMIM:613811)
- SERPINI1: familial encephalopathy with neuroserpin inclusion bodies (OMIM:604218)
- SETBP1: Schinzel-Giedion midface retraction syndrome (OMIM:269150)
- SLC12A5: Epilepsy of infancy with migrating focal seizures (ORPHA:293181, frequent); developmental and epileptic encephalopathy, 34 (OMIM:616645)
- SLC13A5: Non-specific early-onset epileptic encephalopathy (ORPHA:442835, occasional)
- SLC17A5: free sialic acid storage disease, infantile form (OMIM:269920)
- SLC19A1: immunodeficiency 114 (OMIM:620603, 1/3)
- SLC1A2 (solute carrier family 1 member 2): Non-specific early-onset epileptic encephalopathy (ORPHA:442835, occasional); developmental and epileptic encephalopathy, 41 (OMIM:617105, 2/3)
- SLC1A4: spastic tetraplegia-thin corpus callosum-progressive postnatal microcephaly syndrome (OMIM:616657)
- SLC25A22: Epilepsy of infancy with migrating focal seizures (ORPHA:293181, frequent); developmental and epileptic encephalopathy, 3 (OMIM:609304)
- SLC2A1: childhood onset GLUT1 deficiency syndrome 2 (OMIM:612126)
- SLC2A3: Huntington disease (ORPHA:399, occasional)
- SLC31A1: neurodegeneration and seizures due to copper transport defect (OMIM:620306, 2/2)
- SLC32A1: developmental and epileptic encephalopathy 114 (OMIM:620774, 1/4)
- SLC33A1 (solute carrier family 33 member 1): Huppke-Brendel syndrome (OMIM:614482, 5/5)
- SLC35A2: SLC35A2-CDG (ORPHA:356961, occasional); SLC35A2-congenital disorder of glycosylation (OMIM:300896, 1/3)
- SLC35B2: leukodystrophy, hypomyelinating, 26, with chondrodysplasia (OMIM:620269, 1/2)
- SLC35C1: Leukocyte adhesion deficiency type II (ORPHA:99843, frequent)
- SLC38A3: Non-specific early-onset epileptic encephalopathy (ORPHA:442835, occasional)
- SLC39A14: hypermanganesemia with dystonia 2 (OMIM:617013, 3/10); Dystonia-parkinsonism-hypermanganesemia syndrome (ORPHA:521406, frequent)
- SLC39A8: SLC39A8-CDG (OMIM:616721, 1/7)
- SLC5A6: neurodegeneration, infantile-onset, biotin-responsive (OMIM:618973, 3/3)
- SLC9A6: X-linked female-restricted neurodegenerative disorder with Parkinsonism and cognitive impairment (OMIM:301142, 1/1)
- SMARCC2: Coffin-Siris syndrome 8 (OMIM:618362, 2/12)
- SMG9: heart and brain malformation syndrome (OMIM:616920)
- SNAPC4: neurodevelopmental disorder with motor regression, progressive spastic paraplegia, and oromotor dysfunction (OMIM:620515, 3/8)
- SNORD118: Leukoencephalopathy with calcifications and cysts (ORPHA:542310)
- SOX10 (SRY-box transcription factor 10): PCWH syndrome (OMIM:609136, 1/3)
- SPG21: mast syndrome (OMIM:248900, 3/3)
- SPOUT1: neurodevelopmental disorder with poor growth, seizures, and brain abnormalities (OMIM:621154, 2/2)
- SPTAN1: developmental and epileptic encephalopathy, 5 (OMIM:613477)
- STAG1: intellectual developmental disorder, autosomal dominant 47 (OMIM:617635, 3/17)
- STAMBP: microcephaly-capillary malformation syndrome (OMIM:614261)
- STXBP1: developmental and epileptic encephalopathy, 4 (OMIM:612164, 4/5)
- SUCLA2 (succinate-CoA ligase ADP-forming subunit beta): mitochondrial DNA depletion syndrome, encephalomyopathic form with methylmalonic aciduria (OMIM:612073)
- SUCLG1: Fatal infantile lactic acidosis with methylmalonic aciduria (ORPHA:17, frequent); mitochondrial DNA depletion syndrome 9 (OMIM:245400)
- SUMF1: mucosulfatidosis (OMIM:272200)
- SUOX: isolated sulfite oxidase deficiency (OMIM:272300, 1/1)
- SYNGAP1: Non-specific early-onset epileptic encephalopathy (ORPHA:442835, occasional)
- SYNJ1: Non-specific early-onset epileptic encephalopathy (ORPHA:442835, occasional)
- SYT2 (synaptotagmin 2): myasthenic syndrome, congenital, 7B, presynaptic, autosomal recessive (OMIM:619461, 1/7)
- SZT2: Non-specific early-onset epileptic encephalopathy (ORPHA:442835, occasional)
- TAF2: microcephaly-thin corpus callosum-intellectual disability syndrome (OMIM:615599, 1/4); Microcephaly-thin corpus callosum-intellectual disability syndrome (ORPHA:397951, occasional)
- TANGO2: recurrent metabolic encephalomyopathic crises-rhabdomyolysis-cardiac arrhythmia-intellectual disability syndrome (OMIM:616878, 4/11)
- TARS2: combined oxidative phosphorylation defect type 21 (OMIM:615918, 1/1)
- TBC1D24: Epilepsy of infancy with migrating focal seizures (ORPHA:293181, frequent); DOORS syndrome (OMIM:220500); developmental and epileptic encephalopathy, 16 (OMIM:615338, 2/2)
- TBCK: hypotonia, infantile, with psychomotor retardation and characteristic facies 3 (OMIM:616900)
- TCTN3: orofaciodigital syndrome IV (OMIM:258860)
- TDP1: spinocerebellar ataxia, autosomal recessive, with axonal neuropathy 1 (OMIM:607250, 1/3)
- TECPR2: hereditary spastic paraplegia 49 (OMIM:615031, 2/2); Hereditary sensory and autonomic neuropathy due to TECPR2 mutation (ORPHA:320385, occasional)
- TGFB1: inflammatory bowel disease, immunodeficiency, and encephalopathy (OMIM:618213, 3/3)
- TIMM50: 3-methylglutaconic aciduria type 9 (OMIM:617698, 3/4); 3-methylglutaconic aciduria type 9 (ORPHA:505216, very frequent)
- TK2 (thymidine kinase 2): Autosomal recessive progressive external ophthalmoplegia (ORPHA:254886, occasional); mitochondrial DNA depletion syndrome, myopathic form (OMIM:609560)
- TMX2: neurodevelopmental disorder with microcephaly, cortical malformations, and spasticity (OMIM:618730, 4/13)
- TOE1: pontocerebellar hypoplasia type 7 (OMIM:614969)
- TOP3A: Autosomal recessive progressive external ophthalmoplegia (ORPHA:254886, occasional)
- TP53RK: Galloway-Mowat syndrome 4 (OMIM:617730, 1/4)
- TPI1: triosephosphate isomerase deficiency (OMIM:615512, 1/2)
- TPP1: neuronal ceroid lipofuscinosis 2 (OMIM:204500)
- TRAF7: cardiac, facial, and digital anomalies with developmental delay (OMIM:618164, 1/7)
- TRAK1: Non-specific early-onset epileptic encephalopathy (ORPHA:442835, occasional)
- TRAPPC11 (trafficking protein particle complex subunit 11): autosomal recessive limb-girdle muscular dystrophy type R18 (OMIM:615356, 2/5); Intellectual disability-hyperkinetic movement-truncal ataxia syndrome (ORPHA:369847, occasional)
- TRAPPC2L: encephalopathy, progressive, early-onset, with episodic rhabdomyolysis (OMIM:618331, 1/2)
- TREM2: polycystic lipomembranous osteodysplasia with sclerosing leukoencephalopathy 1 (OMIM:221770)
- TREX1: Aicardi-Goutieres syndrome 1 (OMIM:225750)
- TRIT1: combined oxidative phosphorylation deficiency 35 (OMIM:617873)
- TRNT1: congenital sideroblastic anemia-B-cell immunodeficiency-periodic fever-developmental delay syndrome (OMIM:616084, 4/12)
- TRPM7: amyotrophic lateral sclerosis-parkinsonism-dementia complex (OMIM:105500, 1/3)
- TSEN2: pontocerebellar hypoplasia type 2B (OMIM:612389, occasional)
- TTC19: mitochondrial complex III deficiency nuclear type 2 (OMIM:615157)
- TTC5: neurodevelopmental disorder with cerebral atrophy and variable facial dysmorphism (OMIM:619244, 8/8)
- TUBGCP6: microcephaly and chorioretinopathy 1 (OMIM:251270)
- TWNK (twinkle mtDNA helicase): progressive external ophthalmoplegia with mitochondrial DNA deletions, autosomal dominant 3 (OMIM:609286)
- TYROBP: polycystic lipomembranous osteodysplasia with sclerosing leukoencephalopathy 1 (OMIM:221770)
- UBA5: Non-specific early-onset epileptic encephalopathy (ORPHA:442835, occasional); developmental and epileptic encephalopathy, 44 (OMIM:617132, 4/7)
- UBTF: childhood-onset motor and cognitive regression syndrome with extrapyramidal movement disorder (OMIM:617672, 7/7); Childhood-onset motor and cognitive regression syndrome with extrapyramidal movement disorder (ORPHA:500180, very frequent)
- UCHL1: early-onset progressive neurodegeneration-blindness-ataxia-spasticity syndrome (OMIM:615491, 3/3)
- UFM1: leukodystrophy, hypomyelinating, 14 (OMIM:617899)
- UFSP2: Non-specific early-onset epileptic encephalopathy (ORPHA:442835, occasional)
- UNC13A (unc-13 homolog A): neurodevelopmental disorder with speech delay, movement abnormalities, and seizures (OMIM:621456, 1/11)
- UNC80: hypotonia, infantile, with psychomotor retardation and characteristic facies 2 (OMIM:616801, occasional)
- UPB1: Beta-ureidopropionase deficiency (ORPHA:65287, occasional)
- VARS1: neurodevelopmental disorder with microcephaly, seizures, and cortical atrophy (OMIM:617802, 2/2)
- VPS4A: cerebellar hypoplasia-intellectual disability-congenital microcephaly-dystonia-anemia-growth retardation syndrome (OMIM:619273, 1/6)
- VPS53: pontocerebellar hypoplasia type 2E (OMIM:615851, 12/12)
- WARS2: WARS2-related combined oxidative phosphorylation defect (ORPHA:572798, frequent); neurodevelopmental disorder, mitochondrial, with abnormal movements and lactic acidosis, with or without seizures (OMIM:617710)
- WDR45 (WD repeat domain 45): Beta-propeller protein-associated neurodegeneration (ORPHA:329284, frequent); neurodegeneration with brain iron accumulation 5 (OMIM:300894, 5/5)
- WDR73: Galloway-Mowat syndrome 1 (OMIM:251300, 8/12)
- WFS1: Wolfram syndrome 1 (OMIM:222300)
- WIPI2: intellectual developmental disorder with short stature and variable skeletal anomalies (OMIM:618453)
- WNK3: Prieto syndrome (OMIM:309610)
- WWOX: developmental and epileptic encephalopathy, 28 (OMIM:616211, 13/27)
- YIF1B: Kaya-Barakat-Masson syndrome (OMIM:619125, 1/6)
- YRDC: Galloway-Mowat syndrome 10 (OMIM:619609, 1/2)
- YWHAG: Non-specific early-onset epileptic encephalopathy (ORPHA:442835, occasional)
- ZC4H2: Wieacker-Wolff syndrome (OMIM:314580)
- ZFX: intellectual developmental disorder, X-linked, syndromic 37 (OMIM:301118, 2/13)
- ZMIZ1: neurodevelopmental disorder with dysmorphic facies and distal skeletal anomalies (OMIM:618659)
- ZNF335: microcephalic primordial dwarfism due to ZNF335 deficiency (OMIM:615095)

Genes in whose patients this phenotype was looked for and not seen (2):
- KDM6B : neurodevelopmental disorder with coarse facies and mild distal skeletal abnormalities (OMIM:618505, 0/1)
- LAMB1 (laminin subunit beta 1): adult-onset leukoencephalopathy without lacunae (OMIM:621424, 0/6)

Further genes annotated to more specific terms (300):
ABCA7, ACD, ACO2, ACTB, ACTG1, ADA2, ADARB1, ADGRV1, AFG2A, AGTPBP1, ALDH18A1, ALG8, ALS2, AMPD2, AP1S2, AP4B1, AP4E1, AP4M1, AP4S1, APOE, APP, APTX, ARX, ATP13A2, ATP5F1A,
ATP5F1D, ATP5F1E, ATP5MK, ATP5PO, ATP8A2, ATPAF2, ATXN2, B4GALNT1, BAZ1B, BICD2, BICRA, BMP4, BRD4, BTD, BUB1, BUD23, CACNA1E, CAMTA1, CASK, CASZ1, CDC42, CDKL5, CHASERR, CHCHD10, CHMP2B,
CISD2, CIZ1, CLIP2, CLN5, CLP1, COG2, COL4A2, COQ2, CPA6, CTSF, CWC27, CYB5A, CYB5R3, DBR1, DCDC2, DDB2, DHCR7, DKC1, DMXL2, DNAJC13, DNAJC30, DNM1L, DOCK7, DPAGT1, DYRK1A,
EHMT1, EIF2B4, EIF4G1, EIF4H, ELN, ELOVL4, EMX2, ERCC1, ERCC2, ERCC3, ERCC4, ERCC5, EXOC7, EXOSC2, EXOSC5, EXOSC8, FA2H, FBLN1, FKBP6, FKRP, FMR1, FRMPD4, GABRD, GALC, GDAP2,
GET4, GIGYF2, GLYCTK, GMPPB, GNAQ, GNPTAB, GOLGA2, GPKOW, GRIA3, GRIA4, GRIN2A, GRN, GTF2E2, GTF2H5, GTF2I, GTF2IRD1, GTF2IRD2, GUF1, H3-3A, HDAC8, HERC1, HIC1, HIVEP2, HSPG2, HTRA1,
IARS2, IFT56, IKBKG, JPH3, KARS1, KCNA1, KCNAB2, KDM5A, KDM6A, KDM6B, KMT2D, LARGE1, LIMK1, LIPT2, LRRK2, LUZP1, MAGEL2, MAN2B1, MAU2, MBTPS2, MDH2, MED11, MED17, MEF2C, METTL27,
MINPP1, MMP23B, MPLKIP, MT-ATP6, MT-ATP8, MT-CO1, MT-CO2, MT-CO3, MT-ND1, MT-ND4, MT-ND5, MT-ND6, MT-TF, MT-TH, MT-TQ, MT-TS1, MT-TS2, MT-TW, MUC1, MYO5A, NCF1, NDE1, NDN, NDP, NEK1,
NEXMIF, NIPBL, NOVA2, NUP133, OCA2, OCLN, OPHN1, OTUD6B, PAFAH1B1, PANK2, PARN, PCDHGC4, PDE6D, PDPN, PEX1, PEX7, PHACTR1, PIGP, PIGQ, PIGV, PLAA, PMPCA, PNKP, POLG2, POLR3A,
POLR3B, POMT1, POMT2, POU4F1, PPFIBP1, PRDM16, PRDX1, PRKAR1B, PRKCZ, PRNP, PRRT2, PSAP, PSEN1, PSEN2, PTDSS1, PTPMT1, RAB18, RAB3A, RAB3GAP2, RAD21, RERE, RFC2, RHOBTB2, RMND1, RNASEH1,
RNF113A, RNF125, RNU12, RNU4ATAC, RPS6KA3, RTEL1, SACS, SCN1B, SCN9A, SCYL2, SEL1L, SERAC1, SHQ1, SIK1, SIX3, SKI, SLC25A15, SLC25A46, SLC39A4, SLITRK2, SMC1A, SMC3, SNCA, SNRPN, SNX14,
SORL1, SPEN, SPG11, SPG7, SQSTM1, STUB1, STX1A, STX1B, TARS1, TBC1D20, TBCD, TBK1, TBL2, TBP, TERC, TERT, TIAM1, TINF2, TMCO1, TMEM106B, TMEM147, TMEM270, TMEM63B, TMEM67, TMEM70,
TOMM40, TRAPPC12, TRAPPC6B, TRAPPC9, TRIM8, TRRAP, TSEN15, TSEN54, TUBGCP4, UBE3A, UBE4B, UGP2, UQCRC1, VCP, VPS13A, VPS13C, VPS16, VPS35, VPS37D, VRK1, XPA, XPC, YWHAE, ZNHIT3, ZSWIM6
